histoplasmosis
Mus musculus, Rat Genome Database disease ontology annotations

A primary systemic mycosis that results in systemic fungal infection, has material basis in Histoplasma capsulatum var capsulatum or has material basis in Histoplasma capsulatum var duboisii, transmitted by airborne spores and has symptom nonproductive cough, has symptom headache, has symptom loss of appetite and has symptom muscle pains.

Identifier: DOID:1731
Synonyms: histoplasmoses
Parent terms: is a primary systemic mycosis
Child terms with annotated genes: Presumed Ocular Histoplasmosis Syndrome (1)
Evidence codes: IEP expression pattern; IMP mutant phenotype; ISO sequence orthology

Genes annotated directly (5):
- Cd274 (CD274 antigen): IEP PMID:18268348
- H2-Q4 (histocompatibility 2, Q region locus 4): ISO PMID:14522093
- Il17a (interleukin 17A): IEP PMID:19469707
- Pdcd1 (programmed cell death 1): treatment, IMP PMID:18268348
- Pdcd1lg2 (programmed cell death 1 ligand 2): IEP PMID:18268348

Further genes annotated to more specific terms (1):
H2-M2
